GO term: regulation of microtubule polymerization
Species: Mus musculus
Database: Gene Ontology annotations
Description: Any process that modulates the frequency, rate or extent of microtubule polymerization.
Identifier: GO:0031113
Parent terms: is a regulation of microtubule polymerization or depolymerization; is a regulation of protein polymerization; is a regulation of supramolecular fiber organization
Regulates: regulates microtubule polymerization
Child terms with annotated genes: regulation of microtubule nucleation (11); negative regulation of microtubule polymerization (16); positive regulation of microtubule polymerization (34)
Aspect: biological process
Evidence codes: IDA direct assay; IEA electronic annotation; IMP mutant phenotype; ISO sequence orthology; ISS sequence or structural similarity

Genes annotated directly (13):
- Abl1 (Abl proto-oncogene 1, non-receptor tyrosine kinase): involved in, IEA; ISO
- Arl2 (ADP-ribosylation factor-like 2): involved in, ISS; IEA; ISO
- Camsap1 (calmodulin regulated spectrin-associated protein 1): involved in, ISS; ISO
- Camsap2 (calmodulin regulated spectrin-associated protein family, member 2): involved in, ISS; IEA; ISO
- Camsap3 (calmodulin regulated spectrin-associated protein family, member 3): involved in, IDA PMID:24706919; ISS; IEA; ISO
- Clasp2 (CLIP associating protein 2): involved in, ISO
- Gba2 (glucosidase beta 2): involved in, IMP PMID:25803043
- Kif21a (kinesin family member 21A): involved in, ISS; IEA; ISO
- Mapre3 (microtubule-associated protein, RP/EB family, member 3): involved in, IEA; ISO
- Ppp2cb (protein phosphatase 2 (formerly 2A), catalytic subunit, beta isoform): involved in, ISO; IEA
- Prune1 (prune exopolyphosphatase): involved in, IEA; ISO
- Slain2 (SLAIN motif family, member 2): involved in, IMP PMID:21646404
- Slc39a12 (solute carrier family 39 (zinc transporter), member 12): acts upstream of or within, IMP PMID:23716681

Further genes annotated to more specific terms (48):
Akap9 Ankrd53 Apc Arhgef7 Capzb Cav1 Cav3 Cdh5 Cdk5rap2 Cdkn1b Ckap5 Clip1 Clip3 Dctn1 Drg1 Dyrk1a Eml2 Fes Fkbp4 Gda Git1 Hspa1a Hspa1b Inpp5j Map1b
Map2 Mapk8 Mapre1 Mapt Mecp2 Met Nav3 Nme7 Numa1 Pak1 Pde4dip Psrc1 Rac1 Rps3 Sgk1 Ska1 Slain1 Snca Stmn1 Stmn2 Tbcd Togaram1 Tubb4a
